Organism: Mus musculus
Source: Gene Ontology annotations
Aspect: biological process
Evidence codes: IEA electronic annotation; ISO sequence orthology

Genes annotated directly (1):
- Atp2a1 (ATPase, Ca++ transporting, cardiac muscle, fast twitch 1): involved in, IEA; ISO

GO term: maintenance of mitochondrion location
Any process in which a mitochondrion is maintained in a specific location within a cell and prevented from moving elsewhere.
Identifier: GO:0051659
Synonyms: maintenance of mitochondria localization
Parent terms: is a mitochondrion localization; is a maintenance of organelle location
